Organism: Homo sapiens
Source: miEAA, miRBase Seed family mature

microRNAs (1):
- hsa-miR-3616-3p

microRNA set: GAGGGCA
